Organism: Homo sapiens
Source: DisGeNET, curated associations
Class: Disease or Syndrome

Associated genes (101):
- BDNF (brain derived neurotrophic factor): score 0.33; CTD; 3 papers
- IL1B (interleukin 1 beta): score 0.32; CTD; 1 papers
- IL6 (interleukin 6): score 0.32; CTD; 1 papers
- LETM1 (leucine zipper and EF-hand containing transmembrane protein 1): score 0.32; CTD; 1 papers
- PVALB (parvalbumin): score 0.32; CTD; 1 papers
- CDKL5 (cyclin dependent kinase like 5): score 0.32; CTD; 1 papers
- SLC12A5 (solute carrier family 12 member 5): score 0.32; CTD; 1 papers
- ALPL (alkaline phosphatase, biomineralization associated): score 0.31; CTD; 2 papers
- CHRNA4 (cholinergic receptor nicotinic alpha 4 subunit): score 0.31; CTD; 2 papers
- CNR1 (cannabinoid receptor 1): score 0.31; CTD; 1 papers
- LEP (leptin): score 0.31; CTD; 1 papers
- MECP2 (methyl-CpG binding protein 2): score 0.31; CTD; 1 papers
- NGFR (nerve growth factor receptor): score 0.31; CTD; 1 papers
- NPY (neuropeptide Y): score 0.31; CTD; 3 papers
- PTGS2 (prostaglandin-endoperoxide synthase 2): score 0.31; CTD; 1 papers
- REST (RE1 silencing transcription factor): score 0.31; CTD; 1 papers
- SYN2 (synapsin II): score 0.31; CTD; 1 papers
- HCN1 (hyperpolarization activated cyclic nucleotide gated potassium channel 1): score 0.31; CTD; 1 papers
- ABAT (4-aminobutyrate aminotransferase): score 0.30; CTD; 1 papers
- ACAT1 (acetyl-CoA acetyltransferase 1): score 0.30; CTD; 1 papers
- ACHE (acetylcholinesterase (Yt blood group)): score 0.30; CTD; 2 papers
- ADCYAP1 (adenylate cyclase activating polypeptide 1): score 0.30; CTD; 1 papers
- ADORA2A (adenosine A2a receptor): score 0.30; CTD; 1 papers
- ADRA1B (adrenoceptor alpha 1B): score 0.30; CTD; 1 papers
- AGT (angiotensinogen): score 0.30; CTD; 1 papers
- ALAD (aminolevulinate dehydratase): score 0.30; CTD; 1 papers
- APEX1 (apurinic/apyrimidinic endodeoxyribonuclease 1): score 0.30; CTD; 1 papers
- APOE (apolipoprotein E): score 0.30; CTD; 1 papers
- ATP7A (ATPase copper transporting alpha): score 0.30; CTD; 1 papers
- BCHE (butyrylcholinesterase): score 0.30; CTD; 3 papers
- CAT (catalase): score 0.30; CTD; 3 papers
- CCK (cholecystokinin): score 0.30; CTD; 1 papers
- CHAT (choline O-acetyltransferase): score 0.30; CTD; 1 papers
- CHRM1 (cholinergic receptor muscarinic 1): score 0.30; CTD; 5 papers
- CHRNA3 (cholinergic receptor nicotinic alpha 3 subunit): score 0.30; CTD; 1 papers
- CHRNA5 (cholinergic receptor nicotinic alpha 5 subunit): score 0.30; CTD; 2 papers
- CHRNA7 (cholinergic receptor nicotinic alpha 7 subunit): score 0.30; CTD; 5 papers
- CHRNB4 (cholinergic receptor nicotinic beta 4 subunit): score 0.30; CTD; 2 papers
- CLU (clusterin): score 0.30; CTD; 1 papers
- ABCC2 (ATP binding cassette subfamily C member 2): score 0.30; CTD; 1 papers
- CRH (corticotropin releasing hormone): score 0.30; CTD; 6 papers
- CYP11A1 (cytochrome P450 family 11 subfamily A member 1): score 0.30; CTD; 1 papers
- DRD1 (dopamine receptor D1): score 0.30; CTD; 2 papers
- DRD2 (dopamine receptor D2): score 0.30; CTD; 3 papers
- DRD3 (dopamine receptor D3): score 0.30; CTD; 1 papers
- FAAH (fatty acid amide hydrolase): score 0.30; CTD; 1 papers
- FGF2 (fibroblast growth factor 2): score 0.30; CTD; 1 papers
- FOXG1 (forkhead box G1): score 0.30; CTD; 1 papers
- FOS (Fos proto-oncogene, AP-1 transcription factor subunit): score 0.30; CTD; 4 papers
- GABRA5 (gamma-aminobutyric acid type A receptor subunit alpha5): score 0.30; CTD; 1 papers
- GAD2 (glutamate decarboxylase 2): score 0.30; CTD; 2 papers
- GAMT (guanidinoacetate N-methyltransferase): score 0.30; CTD; 1 papers
- GNB3 (G protein subunit beta 3): score 0.30; CTD; 1 papers
- GRIK1 (glutamate ionotropic receptor kainate type subunit 1): score 0.30; CTD; 1 papers
- HTR1A (5-hydroxytryptamine receptor 1A): score 0.30; CTD; 3 papers
- HTR1B (5-hydroxytryptamine receptor 1B): score 0.30; CTD; 1 papers
- IDH2 (isocitrate dehydrogenase (NADP(+)) 2): score 0.30; CTD; 1 papers
- IFNB1 (interferon beta 1): score 0.30; CTD; 1 papers
- IMPA1 (inositol monophosphatase 1): score 0.30; CTD; 1 papers
- INS (insulin): score 0.30; CTD; 2 papers
- KCNA2 (potassium voltage-gated channel subfamily A member 2): score 0.30; CTD; 1 papers
- KCNJ11 (potassium inwardly rectifying channel subfamily J member 11): score 0.30; CTD; 1 papers
- KCNQ2 (potassium voltage-gated channel subfamily Q member 2): score 0.30; CTD; 1 papers
- MT3 (metallothionein 3): score 0.30; CTD; 1 papers
- NGF (nerve growth factor): score 0.30; CTD; 1 papers
- NOS1 (nitric oxide synthase 1): score 0.30; CTD; 1 papers
- NOS2 (nitric oxide synthase 2): score 0.30; CTD; 1 papers
- OPRK1 (opioid receptor kappa 1): score 0.30; CTD; 2 papers
- OPRM1 (opioid receptor mu 1): score 0.30; CTD; 2 papers
- OXT (oxytocin/neurophysin I prepropeptide): score 0.30; CTD; 6 papers
- PAM (peptidylglycine alpha-amidating monooxygenase): score 0.30; CTD; 1 papers
- PDYN (prodynorphin): score 0.30; CTD; 1 papers
- POLG (DNA polymerase gamma, catalytic subunit): score 0.30; CTD; 2 papers
- POMC (proopiomelanocortin): score 0.30; CTD; 6 papers
- PRKCD (protein kinase C delta): score 0.30; CTD; 1 papers
- SLC1A1 (solute carrier family 1 member 1): score 0.30; CTD; 1 papers
- SLC2A1 (solute carrier family 2 member 1): score 0.30; CTD; 3 papers
- SLC6A1 (solute carrier family 6 member 1): score 0.30; CTD; 1 papers
- SLC6A2 (solute carrier family 6 member 2): score 0.30; CTD; 1 papers
- SLC8A1 (solute carrier family 8 member A1): score 0.30; CTD; 1 papers
- SLC8A3 (solute carrier family 8 member A3): score 0.30; CTD; 1 papers
- SOD2 (superoxide dismutase 2): score 0.30; CTD; 1 papers
- SST (somatostatin): score 0.30; CTD; 3 papers
- SSTR2 (somatostatin receptor 2): score 0.30; CTD; 1 papers
- TBCD (tubulin folding cofactor D): score 0.30; CTD; 1 papers
- TCF4 (transcription factor 4): score 0.30; CTD; 1 papers
- TRH (thyrotropin releasing hormone): score 0.30; CTD; 2 papers
- TSC1 (TSC complex subunit 1): score 0.30; CTD; 1 papers
- TSC2 (TSC complex subunit 2): score 0.30; CTD; 2 papers
- SLC30A1 (solute carrier family 30 member 1): score 0.30; CTD; 1 papers
- MPDZ (multiple PDZ domain crumbs cell polarity complex component): score 0.30; CTD; 1 papers
- NRP2 (neuropilin 2): score 0.30; CTD; 1 papers
- SIGMAR1 (sigma receptor chaperone 1): score 0.30; CTD; 1 papers
- PNKP (polynucleotide kinase 3'-phosphatase): score 0.30; CTD; 1 papers
- GHRL (ghrelin and obestatin prepropeptide): score 0.30; CTD; 1 papers
- RBFOX1 (RNA binding fox-1 homolog 1): score 0.30; CTD; 1 papers
- CNNM2 (cyclin and CBS domain divalent metal cation transport mediator 2): score 0.30; CTD; 1 papers
- PLPPR1 (phospholipid phosphatase related 1): score 0.30; CTD; 1 papers
- SLC17A7 (solute carrier family 17 member 7): score 0.30; CTD; 1 papers
- MIB1 (MIB E3 ubiquitin protein ligase 1): score 0.30; CTD; 1 papers
- PIGM (phosphatidylinositol glycan anchor biosynthesis class M): score 0.30; CTD; 1 papers

Disease: Epileptic Seizures
UMLS: C4317109
